Organism: Mus musculus
Source: miEAA, miRWalk GO mature

microRNAs (11):
mmu-miR-26a-5p mmu-miR-190a-5p mmu-miR-425-5p mmu-miR-362-5p mmu-miR-297a-5p mmu-miR-181a-5p mmu-miR-7b-5p mmu-miR-340-5p mmu-miR-758-3p mmu-miR-15a-5p mmu-miR-30e-5p

microRNA set: GO0008366 axon ensheathment
